Organism: Mus musculus
Source: Gene Ontology annotations
Aspect: biological process
Evidence codes: IMP mutant phenotype

Genes annotated directly (3):
- Bmp2 (bone morphogenetic protein 2): acts upstream of or within, IMP PMID:16314491
- Gata4 (GATA binding protein 4): acts upstream of or within, IMP (occurs in embryo) PMID:9136932
- Foxh1 (forkhead box H1): acts upstream of or within, IMP (occurs in heart) PMID:15363409

GO term: embryonic heart tube anterior/posterior pattern specification
The establishment, maintenance and elaboration of cell differentiation that results in the anterior/posterior subdivision of the embryonic heart tube. In Drosophila this results in subdivision of the dorsal vessel into to the posterior heart proper and the anterior aorta.
Identifier: GO:0035054
Parent terms: is a anterior/posterior pattern specification; part of heart development
